absent optic tract
Mus musculus, Mouse Genome Informatics, Mammalian Phenotype annotations of single-gene genotypes

absence of the band of the paired bands of optic nerve fibers running from the optic chiasma mostly to the lateral geniculate body, with a smaller number of fibers terminating in the superior colliculus and the pretectal region

Identifier: MP:0001334
Parent terms: is a abnormal optic tract morphology

Genes whose perturbation gives this phenotype (3):
- Gap43 (growth associated protein 43): Gap43<tm1Mcf>/Gap43<tm1Mcf> PMID:9671660
- Atoh7 (atonal bHLH transcription factor 7): Atoh7<tm1Gla>/Atoh7<tm1Gla> PMID:15980246
- Nmnat2 (nicotinamide nucleotide adenylyltransferase 2): Nmnat2<Gt(EUCE0262a08)Hmgu>/Nmnat2<Gt(EUCE0262a08)Hmgu> PMID:23946398
